# Methadone hydrochloride

Organism: Homo sapiens
Source: DSigDB
Evidence: text mining of abstracts

Genes named with it (19):
- ARSA (arylsulfatase A): PMID 23638329, 21214707, 24373229, 22487256, 24754569
- BBS9 (Bardet-Biedl syndrome 9): PMID 20183825, 20638346, 21873017, 23020306, 21030028, 21183429
- BDNF-AS (BDNF antisense RNA): PMID 24309633, 21358750, 21358750, 23651024, 23651024
- BORA (BORA aurora kinase A activator): PMID 22895464, 22281215, 20333365, 21911284, 21854273, 23738761
- CD4 (CD4 molecule): PMID 23554522, 22533692, 22336271, 22276960, 20177974, 24215370
- CDT1 (chromatin licensing and DNA replication factor 1): PMID 20102450, 20102450, 23537174, 24489693, 19840843, 19840843
- CYGB (cytoglobin): PMID 23537174, 21247284, 23511694, 21492388, 22035341, 20825389
- CYP2B6 (cytochrome P450 family 2 subfamily B member 6): PMID 23298862, 22926004, 23298916, 22722506, 24489693, 21158011
- CYP2C8 (cytochrome P450 family 2 subfamily C member 8): PMID 22926004, 20410453, 24956251, 19904716, 19904716, 21694616
- DDR2 (discoidin domain receptor tyrosine kinase 2): PMID 22227786, 23885348, 23360890, 24397714, 23681436, 21142266
- HLP (hyperkeratosis lenticularis perstans): PMID 22926004, 22682979, 21355918, 23361846, 22511698, 21666091
- INS (insulin): PMID 24015715, 24420273, 23040413, 23040413, 24309633
- OPRD1 (opioid receptor delta 1): PMID 23612435, 20555039, 24126707, 19965959, 23019498, 23019498
- OPRM1 (opioid receptor mu 1): PMID 20237803, 21158011, 20201854, 23739600, 21871151, 20668445
- PLXNA3 (plexin A3): PMID 21769054, 22504845, 24584867, 20731886, 24116185, 22940068
- PPIG (peptidylprolyl isomerase G): PMID 23361846, 21902501, 23467454, 23733841, 23834474
- SIL1 (SIL1 nucleotide exchange factor): PMID 22722881, 22952511, 20859312, 22809652, 23258828
- TACR2 (tachykinin receptor 2): PMID 23988166, 24956254, 21902500, 24845178, 22841130, 23651024
- WASF2 (WASP family member 2): PMID 22290747, 21716095, 22019396, 25052787, 24699311, 24817056
